# developmental and epileptic encephalopathy 105

Organism: Rattus norvegicus
Source: Rat Genome Database disease ontology annotations
Evidence codes: ISO sequence orthology

A developmental and epileptic encephalopathy characterized by onset of seizures and pituitary insufficiency in the first weeks or months of life with profoundly impaired development that has material basis in homozygous or compound heterozygous mutation in the HID1 gene on chromosome 17q25.

Genes annotated directly (1):
- Hid1 (HID1 domain containing): ISO from OMIM; ISO from ClinVar PMID:25741868

Identifier: DOID:0070391
Synonyms: DEE105; Developmental and Epileptic Encephalopathy 105 with Hypopituitarism; early infantile epileptic encephalopathy 105
Parent terms: is a autosomal recessive disease; is a developmental and epileptic encephalopathy; is a hypopituitarism
